Organism: Homo sapiens
Source: Harmonizome dataset Phosphosite Textmining Biological Term Annotations
Set type: biological term
Association: protein-biological term associations by occurrence of biological term in abstracts of publications describing phosphosite on protein
Measurement: association by text-mining

Genes (265):
NOS1 PPP1R3A PRKDC PDE3B AANAT EPHB1 CTNNB1 AMPH PDCL MCL1 ELK1 PTPN6 STAT3 KIF13B SDC4 CTTN RPS6KB1 PRKAA1 LIPE REPS2 DOK1 MAP2K2 BAD CASP8 HCRTR1
CACNA1C OPRM1 PRKACB LRP1 ADORA2A KCND2 MEF2C MEF2A ARPP19 MEF2D RGS16 SLC6A4 ITPR1 MAPK7 PTPN11 RASGRF1 KCNK2 MAPT PSEN1 OPRD1 KCNQ3 RPS6KA1 LASP1 NOS3 PPP1R9B
DRD1 SCN2A SSTR5 KCNC1 MAP2K1 PPARA JAM2 EIF2B5 CHEK1 KCNH2 RAB4A UBE2A ATXN1 INSR KCNJ11 FGFR3 TFRC CEACAM1 PPARGC1A CERT1 DRD2 AURKA PAK1 STXBP4 TRPV6
ARRB1 CNR2 TRHR DGKG GAB1 EIF4EBP1 CALM1 CALD1 AGTR1 DLC1 SH2B2 ADRB3 XRCC1 KLC1 DCLRE1C PDZK1 DRD4 GSK3B PML MARK2 LTB4R ADORA3 STAT5A ADRB2 PDGFRB
CUL5 MYOCD GABBR2 ACACA KCNK3 GP1BA CHRM2 LMTK1 SSTR2 POLR2A HRH1 PLA2G4A KCNB1 MAPK1 GNAQ TBC1D4 TPD52 HNF4A MAP3K9 APP PLIN1 PAK2 SLC6A1 KCNQ4 IGFBP1
PPP1CA SRC GRM2 ATF2 TAGLN JAK2 KCNE3 OPRK1 SLC28A2 MTOR IRS1 ADRA2A LMTK2 KIF23 GRB10 RAF1 PLCG1 GNE ITGB1BP1 MAPK8 CCKAR ADCY6 CACNG2 APBB1 FANCG
STXBP3 TRPV1 GJA1 RACK1 PLN SH3BP4 INCENP PPP1R3C PIK3R1 MARK1 SNCA PLSCR1 ACACB OSBP EPN1 HNRNPC ITGA3 CREB1 SPRY2 CSF3R RTN4 NME2 PRL GRM1 NPY1R
CBX3 CBL KCNMB4 MAPK3 KCNQ1 GRB7 PPP2R5B PKN1 AQP9 ERBB2 EIF3H KCNJ3 MAP2 RARA SHC1 EGFR ABI1 NR3C1 AKT1 RPS6 EDC3 CRYAB SCNN1G AKT3 LTB4R2
KIF2C PXN GFPT1 CBLB HTR1B CFTR PTK2 IGFBP3 AURKB HCN4 H3C1 NTRK1 VIM KCNC3 TRPC4 CDH5 HSF1 PIKFYVE IRS2 HSPB1 ITGA4 CYBA PDPK1 CAV1 STAT1
GIT1 CD6 AKAP9 PRKCG ITPKA SIRPA ERCC3 NHERF1 PLEC GHR SCNN1B ALOX5 LPXN KCNQ2 RELA HSP90AB1 PINK1 VIPR1 FOXO3 FPR2 BDKRB2 GNA11 ACE GP1BB RCAN1
LRP2 KLF11 GSK3A KCNN4 ECE1 ADAM17 EIF2S1 AKT2 SLC18A2 CDC6 RGS3 LEPR PPARG MUC1 SLC9A1

Gene set: cho-cells
